DisGeNET
Organism: Homo sapiens
Source: Enrichr
Each entry lists genes associated with a disease.

RN7SL263P, PMCH, HBB, HFE, HBA2 (Beta thalassemia minor)
TRIM31, HLA-C, TRIM31-AS1, HLA-B, SH2B3 (Beta-2-microglobulin measurement)
KCNJ11, ABCC8, PDX1, INS, GCK (Beta-cell dysfunction)
RECQL4, FGFR1, TWIST1, MSX2, FGFR2 (Bicoronal synostosis)
EFNB1, ALX4, ALX3, BCOR, ATP6V1B2 (Bifid nasal tip)
CREBBP, SALL1, EP300, PHGDH, DACT1 (Bifid uterus)
CSF3, IL6, IFNA2, OXT, GNRH1 (Bilateral Headache)
FECH, ENPP1, ENPP3, GPBAR1, IL6ST, GNE, HLA-DRB1, LRPPRC (Bile Duct Diseases)
CRNN, MUC1, CDX2, MUC4, PTGS2 (Bile Reflux)
KRT19, MME, SCGB2A1, PPARG, BRAF (Bile duct adenoma)
CDKN2A, DMBT1, PEX12, TSC1, FGFR2 (Biliary papillomatosis)
BTD, HLCS, ACY1, NBN, NME1 (Biotinidase Deficiency)
LMNA, SRCAP, EFNB1, WNT7A, ZMPSTE24 (Bipartite clavicle)
LMNA, WNT10A, XRCC4, LIG4, NHEJ1, ZMPSTE24 (Bird-like facies)
ERAP1, ERAP2, HLA-A, LNPEP, TECPR2, HLA-DRB1, RBM45 (Birdshot chorioretinopathy)
PIGA, GPC4, GPC3, PTEN, MTM1 (Birth length greater than 97th percentile)
ORC6, CDT1, PIK3R1, ORC1, ORC4, TBCE, B3GLCT, CDC6 (Birth length less than 3rd percentile)
GSTM2, CDKN2A, GSTM1, UPK2, TUG1, NME1 (Bladder Squamous Cell Carcinoma)
IL4, IL7, FANCB, MPL, IL3, IL2 (Blast cell proliferation)
GRK2, PARG, GPX4, LIF, SLC31A1, LCMT1, UBE2N (Blastocyst Disintegration)
EDNRB, EDN3, KIT, SNAI2, MITF, SOX10, PAX3 (Blonde eyebrow)
F7, F9, MTHFR, F2, F5 (Blood Coagulation Disorders, Inherited)
CR1, TMEM50A, CR1L, MACO1, RSRP1 (Blood Sedimentation)
KEL, RN7SL263P, XK, DMD, VPS13A (Blood group deletion syndrome)
GFI1B, STIM1, NLRP3, NLRC4, ORAI1, FERMT3 (Blood platelet disease)
ADGRE2, MBTPS2, USP8, KCNQ2, AIP, SAT1, SERPINA5, SLC6A4 (Blushing)
SLC25A19, DDC, SPR, VPS11, ALG11 (Body temperature instability)
COL2A1, PTHLH, PTH, AHR, CXCL2, TNFRSF11B, BMP7, CYP19A1 (Bone Resorption)
FOXP1, IDH1, MMP7, PDGFRA, ATF1, KIT, STAT3, HRAS (Bone Sarcoma)
CDAN1, GLRX5, PUS1, CDIN1, KLF1 (Bone marrow biopsy shows erythroid hyperplasia)
CDAN1, GLRX5, PUS1, CDIN1, KLF1 (Bone marrow smear shows erythroid hyperplasia)
NQO1, ABCC2, IMPDH1, IMPDH2, TPMT, GGH, GPT, TYMS (Bone marrow toxicity)
NPC2, NEU1, SMPD1, NPC1, LIPA (Bone-marrow foam cells)
CAT, NOS2, GH1, SOD1, SOD2 (Bonnevie-Ullrich Syndrome)
ISG20, IL2RA, HLA-DQB1, TNF, FOXP3 (Borderline lepromatous leprosy)
ENTPD1, AFF2, VCX3A, MAOA, FMR3, YY1AP1 (Borderline mental retardation (I.Q. 70-85))
IL10, CCL5, IFNG, TNF, NOS2, IDO1, TLR4 (Boutonneuse Fever)
COL1A1, COL5A2, COL5A1, ELN, ALDH18A1, FBLN5 (Bowel diverticula)
COL1A1, COL5A2, COL5A1, ELN, ALDH18A1, FBLN5 (Bowel diverticulosis)
MUC1, AKT1, ENPP3, GDF5, BMPR1B, IL2 (Brachydactyly type C)
